Gene set: TG(20:1(11Z)/20:5(5Z,8Z,11Z,14Z,17Z)/18:3(6Z,9Z,12Z))
Species: Homo sapiens
Database: Harmonizome dataset HMDB Metabolites of Enzymes
Link: http://www.hmdb.ca/metabolites/HMDB50799
Set type: metabolite
Association: protein-metabolite associations by manual literature curation
Measurement: association by literature curation

Genes (34):
APOA1, APOA4, APOA5, APOB, APOC3, APOE, CD36, CEL, CES1, CETP, CPT1A, CPT1B, CPT2, DGAT1, DGAT2, LIPA, LIPC, LIPE, LIPF, LIPG, LPL, MGLL, MOGAT1, MOGAT2, MOGAT3,
MTTP, P4HB, PLB1, PNLIP, PNLIPRP1, PNLIPRP2, PNPLA3, PNPLA4, SLC27A1
